Gene list: Rectal cancer childhood
Species: Homo sapiens
Database: Enrichr library Rare Diseases GeneRIF ARCHS4 Predictions
Set type: genes associated with a disease
Resource: https://www.ncbi.nlm.nih.gov/gene/about-generif

Genes (200):
LRIG2, NUDT4, POLE, XRCC2, CAND1, CDC42BPA, TMPO, PODXL, SEPHS1, CEP78, FXR1, NHLRC2, RP11-400K9.2, ESPL1, RIN2, ARID1B, PALS2, IL17RD, ORC2, RPRD1A, TAOK1, ZNF483, PATJ, AEBP2, DNAJC10,
INS, G6PC2, PCMTD1, CEP350, TNKS2, SLC16A1, CICP19, QSER1, ZC3H11A, PRELID3B, KDM3B, SALL2, UBR2, USP9X, ZDHHC2, RBM26, RANBP2, ARID2, EXOSC6, TOP2B, NUFIP2, SCGN, POU5F1, ZNF431, MPDZ,
AGO3, NSD1, LMNB1, CSNK1A1, RAB33B, TASOR2, PHC1, THUMPD1, TJP1, PANK3, DDI2, MGA, TSPYL1, LRBA, G3BP1, GPC4, EPHA1, PGAM5, POGZ, TIGD1, FHDC1, VRTN, IGF2BP3, GJC1, FAM76A,
DOP1A, HERC1, PRKDC, SNX13, ZNF24, ZNF121, ZNF780A, FUBP1, AASS, LIN7C, SYNE2, VPS13C, NASP, PCM1, PTAR1, FNIP1, POLA1, SRSF6, NUP205, XPO1, ST3GAL2, SACS, PRR14L, ISCA2P1, ANKRD40,
ZBTB44, USP22, MYH10, SCG5, XRCC5, HNRNPU, HEATR1, ZBTB37, N4BP2L2, BUB1B, SFPQ, ZNF264, UBA2, NAP1L1, SLC30A8, THAP5, DDX17, CBX5, EYA3, RPAP2, REV3L, TOR1AIP2, LIN28A, TLK1, BLOC1S6,
USO1, CDC27, RBM27, VWC2, USF3, PIK3C2A, MDN1, SERBP1, LRP6, PFKFB2, SP1, TRIM24, ADGRL2, HAPSTR1, KNTC1, PPP1R8P1, SAR1B, INTU, NOPCHAP1, E2F2, LRRC1, UBR5, RIF1, NUP155, TRIM71,
BIRC6, MIB1, PPP1CB, ENAH, PAK4, SEC22B, CHD7, SMG1, DPY19L2, PPP6R3, BLTP1, MBTD1, GPATCH2L, CTNNB1, SUDS3, ZSCAN10, ASCC3, TOPBP1, IPO5, EIF4B, ARFGEF1, PIAS2, MTOR, NR2C2, ZNF562,
RBM15, LARP1, TMEM33, SMAD5, DNMT3B, TIAL1, MRPS21, CNOT1, LCLAT1, SRSF10, IREB2, ETNK1, XPO7, USP24, RP11-561N12.5, AEN, TXLNA, MACF1, MOB1B, USP34, SMAD2, FAM241A, DCAF16, STRN3, ZNF451
